Organism: Mus musculus
Source: miEAA, miRTarBase mature

microRNAs (1):
mmu-miR-124-3p

microRNA set: Plcg2
